GO term: negative regulation of intracellular estrogen receptor signaling pathway
Species: Rattus norvegicus
Database: Gene Ontology annotations
Description: Any process that stops, prevents, or reduces the frequency, rate or extent of the activity of an intracellular estrogen receptor signaling pathway.
Identifier: GO:0033147
Synonyms: negative regulation of estrogen receptor signalling pathway
Parent terms: is a negative regulation of intracellular steroid hormone receptor signaling pathway; is a regulation of intracellular estrogen receptor signaling pathway
Regulates: negatively regulates estrogen receptor signaling pathway
Aspect: biological process
Evidence codes: IBA biological aspect of ancestor; IDA direct assay; IEA electronic annotation; IMP mutant phenotype; ISO sequence orthology; ISS sequence or structural similarity

Genes annotated directly (7):
- Cnot9 (CCR4-NOT transcription complex subunit 9): involved in, ISS; ISO
- Cyp7b1 (cytochrome P450 family 7 subfamily B member 1): acts upstream of or within, ISO
- Isl1 (ISL LIM homeobox 1): involved in, IDA PMID:11043578
- Kank2 (KN motif and ankyrin repeat domains 2): involved in, IBA; IEA; ISO
- Phb2 (prohibitin 2): acts upstream of or within, ISO
- Strn3 (striatin 3): involved in, IMP PMID:18434427; IBA
- Zfp366 (zinc finger protein 366): involved in, IBA; IEA; ISO

Genes annotated directly: involved in, IEA; ISO (4):
Vps18 Tp63 Cnot2 Cnot1

Genes annotated directly: involved in, ISO (4):
Brca1, Cdk12, Lbh, Vps11
